regulation of Arp2/3 complex-mediated actin nucleation (GO:0034315)
Saccharomyces cerevisiae, YeastEnrichr library GO Biological Process 2018

Set type: genes annotated to a Gene Ontology biological process

Genes (12):
- SLA1 (cytoskeletal protein-binding protein SLA1)
- PIN3 (Pin3p)
- LSB1 (Lsb1p)
- ABP1 (Abp1p)
- AIM7 (Aim7p)
- MYO5 (myosin 5)
- LAS17 (actin-binding protein LAS17)
- CRN1 (coronin)
- BBC1 (Bbc1p)
- PAN1 (actin cytoskeleton-regulatory complex protein PAN1)
- VRP1 (Vrp1p)
- MYO3 (myosin 3)
